Transcription factor: JRK (Jrk helix-turn-helix protein)
Species: Homo sapiens
Database: ChEA3 tissue library, pancreas
Content: genes co-expressed with the factor in samples of this tissue

Co-expressed genes (300):
ZNF707, ANKMY1, LRRC14, CPSF1, DTX2P1, RNF207, TONSL, SPDYE3, DHX34, NFATC2IP, SLC26A6, GLI4, MRI1, KAT2A, PROSER3, GATD1, STK25, ENGASE, CCDC142, XRCC3, C1orf159, ENOSF1, MROH1, AC009237.8, NRBP2,
CCHCR1, KMT2B, RECQL5, UNKL, TSNARE1, ATAD3B, MTG2, CAPN10, DIS3L2, RDH13, AC145212.2, ZNF335, RP11-252A24.2, ZNF517, MIGA2, CLCN2, SPDYE10, TRPV1, KIFC2, UCKL1, FBXL6, ZNF526, PABPC1L, ZNF500, ZMIZ2,
TRMT1, EHMT2, CENPT, ALS2CL, RTEL1, ANAPC2, KRI1, TMEM44, FBXL18, BRF1, KLHDC4, PNKP, ZFTRAF1, SLC12A9, RHBDF2, NSUN5P1, RTEL1-TNFRSF6B, CICP14, SIM2, INTS11, CIAO3, POLR2J2, SMG9, AGAP4, KHDC4,
SAMD10, NUTM2G, IRF3, CACTIN, RHOT2, SH2B1, MTA1, FDPSP7, DENND3, FAAP100, AGAP5, EML3, ABCC10, WDR90, TMEM120B, SYMPK, SPATA20, E4F1, SLC27A1, MAVS, TSC2, ATG4B, DNASE1, D2HGDH, SPDYE16,
PRMT7, SDHAP1, TEPSIN, ANKS3, FHOD1, DIP2A, POLM, ZNF276, PCED1A, BRAT1, TRMT2A, DENND6B, FBF1, SIN3B, DDX11, AC093838.4, SLC8B1, MYO18A, DGLUCY, WASH6P, LIME1, DCAF15, PACS2, PLEKHM1P1, LCAT,
POLR2J3, ADCK5, IGHMBP2, UBALD1, EEF2K, AARS2, NEK8, GSDMD, MZF1, RABL2A, WASH2P, SIRT7, DBF4B, APBA3, SDHAP2, RNF31, TOP3B, CDK10, PIDD1, MYO19, PPP1R16A, SLC23A3, HDAC10, TAFAZZIN, ZBTB48,
DDX51, NECAB3, CCDC57, FBXL8, INO80B, USP21, AP5Z1, PMS2P3, SSH3, CARS2, ARFRP1, TMCO6, HGS, GGA1, GTPBP3, ZDHHC8, ZNF783, FCSK, TTC31, HSF1, MLKL, FCHSD1, CLK2, ING5, SPDYE1,
TBC1D17, RRN3P3, CLASRP, TRIP10, RRP7BP, PLD2, GGA3, TMEM259, SMPD4, LY6G5B, NDOR1, PPIL2, TRIM41, MSH5, DTX2, UPK3BP1, STK11IP, AC007000.10, TRIM65, DGAT1, SH2D3A, SPOUT1, PILRB, THBS3, RGL2,
STK36, ARAP3, LZTR1, WDR97, PHYKPL, HMGXB3, RHPN1, DUS1L, JMJD7-PLA2G4B, SKIC2, TAF1C, ZFP41, SH3GLB2, CLN3, IQANK1, AFG3L1P, GRK2, SPDYE5, GTF2IP20, ZNF692, TRIM11, TUBA3D, CLCN7, MAU2, INO80E,
ACCS, TRPM4, SZT2, POLR2J4, TUBGCP6, ARRDC1, AHSA2P, FLYWCH1, CROCCP3, EPS8L2, TXNRD2, PLEKHN1, CROCCP2, DENND4B, KLHL17, CEP164, ATG2A, KCNK6, STAG3L3, CEP131, LRSAM1, ZNF142, PLA2G4B, TRMT61A, RAB40C,
SHROOM1, CAPN15, IVD, ALDH16A1, DGKQ, FHIP2B, TMC6, MSTO1, MAPK8IP3, PLA2G6, LPIN3, SCRIB, C15orf62, IDUA, GTF2IRD1, VPS9D1, RCCD1, NDUFV1, LBHD1, TNFRSF25, PRKD2, ADAM15, BOP1, STK11, SHARPIN,
XAB2, TELO2, NPEPL1, TRABD, TEAD3, SPRN, ACBD4, TRAF2, TYK2, ARHGAP27, GDPD3, AGAP3, RP3-449O17.1, TMEM184A, CLN6, DNAH1, SLC4A11, QPCTL, DOCK6, OGG1, TMCO4, SLC29A2, MC1R, PTK6, FAM156A
